AC083799.1
Homo sapiens, miEAA, NPInter mature

microRNAs (14):
hsa-miR-485-3p, hsa-miR-23c, hsa-miR-300, hsa-miR-130a-3p, hsa-miR-381-3p, hsa-miR-582-3p, hsa-miR-23b-3p, hsa-miR-384, hsa-miR-4262, hsa-miR-23a-3p, hsa-miR-613, hsa-miR-4782-5p, hsa-miR-181b-3p, hsa-miR-202-3p
